Gene list: PET complex
Species: Homo sapiens
Database: Enrichr library Jensen COMPARTMENTS
Set type: proteins located in a subcellular compartment
Resource: http://compartments.jensenlab.org/

Genes (92):
RUSF1, PPP1CC, KNG1, KCNH1, F2, PRDM10, DSPP, SET, ACO2, XK, LILRB1, P2RX7, ELL, TRIT1, SNPH, ZNF143, PLEKHB2, CAPN1, PANDAR, CSF2, PPP1R1B, COX5A, RERE, SPDEF, PRTN3,
NPTXR, GTPBP4, SPAG17, OXT, TCF4, MPG, RUNX1T1, EPHX2, PLCG1, PTGDR2, GJA8, BORA, SOCS2, PLA2G10, CYP2C9, EDN1, SNRPE, MRS2, ITGA2, PRKCB, HFM1, CD2AP, GRB2, REST, TYRO3,
MAP3K3, CPE, NAA60, SMNDC1, PLA2G1B, USP5, LSS, PTCHD3, DAND5, PIM1, ANKRD11, AKR1B10, PLEKHG5, VKORC1, TRIM37, BCAM, RHOA, ACACA, RGS4, CFH, MYCBP2, PALLD, PPT1, DEPP1, CYLC1,
CPSF4, CPS1, PTH1R, CRP, IL33, TRAPPC9, APEH, HABP2, PTN, ASPH, TSLP, KDM4A, PDCL, NME1-NME2, PRDX5, KLRB1, FANCC
